Organism: Homo sapiens
Source: miEAA, miRTarBase mature

microRNAs (7):
hsa-miR-6733-5p, hsa-miR-3153, hsa-miR-125a-3p, hsa-miR-6783-5p, hsa-miR-423-5p, hsa-miR-6739-5p, hsa-miR-3184-5p

microRNA set: MUL1
